Organism: Caenorhabditis elegans
Source: Alliance of Genome Resources disease annotations
Evidence codes: IEA electronic annotation

Associated genes (1):
- dnsn-1 (Downstream Neighbor of SoN homolog): implicated via orthology, IEA based on DONSON (Hsa)

Disease: Meier-Gorlin syndrome 10
A Meier-Gorlin syndrome that is characterized by intrauterine growth retardation, short stature with proportionate microcephaly, microtia, and absent or hypoplastic patellae and that has material basis in homozygous mutation in the DONSON gene on chromosome 21q22.
Identifier: DOID:0051070
Parent terms: is a autosomal recessive disease; is a Meier-Gorlin syndrome
